# GOLGI MEMBRANE

Organism: Homo sapiens
Source: Enrichr library COMPARTMENTS Curated 2025
Set type: proteins located in a subcellular compartment
Resource: https://compartments.jensenlab.org/Search

Genes (482):
A4GALT, A4GNT, ABCA12, ABCA6, ABO, ACBD3, ACER2, ACER3, ADAM17, AGPAT3, AP1B1, AP1G1, AP1G2, AP1M1, AP1M2, AP1S1, AP1S2, AP1S3, APH1A, APH1B, APOO, ARCN1, ARF1, ARF3, ARF4,
ARFGAP1, ARFGEF1, ARFGEF2, ARFIP1, ARHGAP21, ARMH3, ARRB1, ASAP1, ATF6, ATF6B, ATG9A, ATG9B, ATP2C1, ATP2C2, ATP6AP1, ATP6AP2, ATP6V0A2, ATP6V0B, ATP6V0C, ATP6V1A, ATP6V1D, ATP6V1F, ATP6V1H, ATP7B, B2M,
B3GALNT1, B3GALNT2, B3GALT1, B3GALT2, B3GALT4, B3GALT5, B3GALT6, B3GALT9, B3GAT1, B3GAT2, B3GAT3, B3GNT2, B3GNT3, B3GNT4, B3GNT5, B3GNT6, B3GNT7, B3GNT8, B3GNT9, B4GALNT1, B4GALNT2, B4GALT1, B4GALT2, B4GALT3, B4GALT4,
B4GALT5, B4GALT6, B4GALT7, B4GAT1, BET1, BET1L, BLZF1, BSG, C1GALT1, C1GALT1C1, CABP1, CASD1, CAV1, CAV2, CD1E, CD55, CD59, CD74, CDC42, CFP, CHORDC1, CHPF, CHPF2, CHPT1, CHST1,
CHST10, CHST11, CHST12, CHST13, CHST14, CHST15, CHST2, CHST3, CHST4, CHST5, CHST6, CHST7, CHST8, CHST9, CHSY1, CHSY3, CLN3, COG1, COG2, COG3, COG4, COG5, COG6, COG7, COG8,
COPA, COPB1, COPB2, COPE, COPG1, COPG2, COPZ1, COPZ2, CRACR2A, CREB3L3, CREB3L4, CSGALNACT1, CSGALNACT2, CUX1, CYTH1, CYTH2, CYTH3, CYTH4, DIPK2A, DNM2, DOP1A, DOP1B, DSE, DSEL, EBAG9,
EEF1AKMT4-ECE2, ENTPD4, ERGIC1, ERGIC3, EXT1, EXT2, FAIM2, FAM20C, FIG4, FKRP, FKTN, FOLR2, FTCD, FURIN, FUT1, FUT2, FUT3, FUT4, FUT5, FUT6, FUT7, FUT8, FUT9, GABARAPL2, GAL3ST1,
GALNT1, GALNT10, GALNT11, GALNT12, GALNT14, GALNT15, GALNT18, GALNT2, GALNT3, GALNT5, GALNT6, GALNT8, GALNT9, GBA2, GBP2, GBP5, GCNT1, GCNT3, GCNT4, GFY, GJA1, GLG1, GLIPR2, GNPTAB, GOLGA2,
GOLGA3, GOLGA7, GOLGA8B, GOLGB1, GOLIM4, GOLPH3L, GORASP1, GORASP2, GOSR1, GOSR2, GPSM1, GRINA, GRM6, HACE1, HID1, HLA-A, HLA-B, HLA-C, HLA-DPA1, HLA-DQA1, HLA-DQA2, HLA-DQB2, HLA-DRA, HLA-DRB1, HLA-DRB3,
HLA-DRB5, HLA-E, HLA-F, HLA-G, HPD, HRAS, HS2ST1, HS3ST2, HS3ST3A1, HS3ST3B1, HS3ST5, HS3ST6, HS6ST1, HS6ST2, HUWE1, HYAL2, ICA1, IER3IP1, IFT20, IFT27, IL15RA, IL17RD, INS, IRGM, KDELR1,
KDELR2, KDELR3, LALBA, LARGE1, LARGE2, LDLRAD4, LFNG, LMAN1, LMAN1L, LMAN2, LMAN2L, LYSMD3, MALL, MAN1A1, MAN1A2, MAN1C1, MAN2A1, MAN2A2, MANEA, MAP4K2, MAPK8IP3, MARCHF2, MBTPS1, MBTPS2, MGAT4A,
MGAT4B, MGAT4C, MGAT5, MMD2, MOGAT1, MOGAT2, MOGAT3, MYMK, MYMX, NAA60, NANOS3, NCAM1, NCSTN, NDST1, NDST2, NLRP3, NMNAT2, NOSIP, NOTCH1, NOTCH2, NOTCH3, NOTCH4, NRAS, OPTN, OSBP,
PAQR3, PAQR4, PCSK4, PCSK5, PCSK7, PDGFA, PDGFB, PDGFC, PDGFD, PGAP2, PGAP4, PI4K2A, PI4K2B, PI4KB, PIKFYVE, PITPNB, PKD1, PLA2G4A, PLD3, PLEKHA3, PLEKHA8, PMEPA1, POC1B-GALNT4, POMGNT1, PROS1,
PSENEN, PTGES2, PYCARD, QSOX1, QSOX2, RAB11A, RAB11FIP3, RAB1A, RAB1B, RAB26, RAB2A, RAB2B, RAB30, RAB33A, RAB33B, RAB36, RAB39A, RAB41, RAB6A, RAB6B, RAB8A, RAP1GAP, RASGRP1, RER1, RGPD1,
RHBDF1, RHOD, RIC1, RIC3, RNASEK, RND3, RNF121, RNF125, RNF175, RTN1, SAMD8, SCAMP5, SCAP, SCARB2, SCFD1, SEC22B, SGMS1, SGMS2, SH3GL2, SLC26A9, SLC2A1, SLC30A5, SLC30A8, SLC33A1, SLC35A1,
SLC35A2, SLC35A3, SLC35A4, SLC35A5, SLC35B1, SLC35B2, SLC35B3, SLC35B4, SLC35C1, SLC35D2, SLC39A13, SLC9A7, SLC9A8, SLCO1B1, SNAP29, SORL1, SREBF1, SREBF2, ST3GAL1, ST3GAL2, ST3GAL3, ST3GAL4, ST3GAL5, ST3GAL6, ST6GAL1,
ST6GAL2, ST6GALNAC1, ST6GALNAC2, ST6GALNAC3, ST6GALNAC4, ST6GALNAC5, ST6GALNAC6, ST8SIA1, ST8SIA2, ST8SIA3, ST8SIA4, ST8SIA5, ST8SIA6, STEAP2, STING1, STX16, STX5, STX6, SURF4, SYBU, SYS1, SYT4, TAPBP, TBC1D20, TEX261,
TLR3, TLR7, TLR8, TLR9, TMBIM1, TMED10, TMED2, TMED3, TMED7, TMED9, TMEM115, TMF1, TNFRSF1A, TPST1, TPST2, TPTE2, TRIM23, TRIP11, TVP23A, TVP23B, TVP23C-CDRT4, UBIAD1, UGCG, UNC50, UNC93B1,
USO1, UST, VAC14, VAMP4, VAPA, VPS13B, VPS45, VTI1A, WHAMM, WIPI1, WLS, WSCD1, WSCD2, XYLT1, XYLT2, YIF1A, YIF1B, YKT6, ZDHHC11, ZDHHC12, ZDHHC13, ZDHHC15, ZDHHC17, ZDHHC19, ZDHHC2,
ZDHHC20, ZDHHC21, ZDHHC3, ZDHHC5, ZDHHC7, ZDHHC8, ZDHHC9
